ZNF573 (zinc finger protein 573)
Homo sapiens, ChEA3 tissue library, adipose

Content: genes co-expressed with the factor in samples of this tissue

Co-expressed genes (300):
TTC5, WRN, TTC21B, ZNF808, GPATCH2L, LCORL, TANGO6, KPNA6, ALG10, RIC1, ZNF283, ANKRD26, ZNF586, ULK4, ZNF852, METTL15, HMBOX1, ABRAXAS1, ZNF221, RNF2, ZNF805, C3orf38, ZNF543, ZNF876P, DUSP19,
LONP2, RBM19, STX17, CACNB2, GANC, ERCC6L2, MTERF1, ZSCAN5A, GNL3L, ZNF790, PUS7L, CATIP, ZSCAN20, TET1, MFAP3, ZNF417, TTF2, ZNF714, EFCAB13, DIS3L2, IQCH, ZNF544, DNAH14, ZNF701, RP11-177B4.1,
AC096949.1, ZMYM4, RP5-1021I20.4, ELOA, ZNF200, MCPH1, ZNF141, KIAA0586, N4BP2, PALS2, ZNF569, ZBTB32, GALK2, TMEM161B, SPICE1, ZBTB35, TAOK1, CSPG4P11, GUSBP2, CSNK1G1, CROCCP3, DHX57, ZNF699, ZNF765, PRDM5,
IPO5P1, BIRC6, ZNF81, MCM9, LEMD3, EML6, SUGT1, LMTK2, RRN3P2, KIF27, TRAF3IP2, AVL9, RANBP17, TIMM23B, ZNF124, VPS50, PARG, GS1-124K5.2, HAUS2, ZNF773, ZCCHC7, RAD9B, ZNF780B, SBF2, FANCM,
ZNF484, NBEA, SMURF1, ZNF154, IFT38, ZNF772, RP11-206L10.8, ZRANB3, KRT18P31, CTD-2331H12.8, RFX4, SMIM8, LRRC37A15P, LRRC8B, ZNF250, LCOR, ZRANB1, FBXL13, PRIM2, MTAP, FAM161B, RP11-98J23.2, SYDE2, ZNF619, ZNF780A,
ARK2N, ZNF717, ZNF816, NOP14, STON1-GTF2A1L, DMXL1, ZNF225, INVS, ZBED6, BRI3BP, OXNAD1, MGA, ZNF649, ZNF846, SLC25A51, PRELID2, ZNF625, NFATC3, ZNF611, HDX, ZNF557, VPS13A, FXYD6-FXYD2, SNX18P3, EDRF1,
CSPG4P10, RP11-1277A3.2, PRTG, SBNO1, MAPKBP1, PRR4, NBPF1, TMEM33, RP11-176H8.1, AC002429.5, CC2D2B, BRWD1, USP6NL, AC092881.1, TRAPPC11, ZNF583, ADAT1, TMEM209, PFN1P2, RP11-458D21.5, DNM1P51, PHF20L1, HAPSTR1, ARHGEF38, DNAJC16,
ZMYND10, TCTN2, TMEM191A, ZNF559-ZNF177, EPB41L5, MED6, EAF1, CNOT10, NUTM2B, ORC3, ZFP82, TULP4, ZNF442, ALG1L2, ARFGEF2, RP11-381O7.3, ZNF718, LARS1, ZNF426, AC006116.20, RPSAP16, WDFY3, MOB1A, PARGP1, RP11-15B24.5,
RBM12B, BEND3P1, BMS1P2, DLEU1, ZNF567, ZNF626, STRN3, BMS1P1, ZNF197, ZNF490, DUS2, ATAD2B, LRRC58, ZNF468, AMN1, SPG11, B3GALNT2, ZNF236, USP3, PDPK2P, FER1L5, ACSM3, RP11-434D12.1, RRN3P3, GUSBP9,
CHFR, NPAT, RPSAP36, SRGAP2, ZNF525, ZNF708, PMM2, DNAI4, UHRF2P1, GDAP2, TTBK2, PKD2L2, KATNIP, C5orf34, KRT8P39, RP11-174O3.3, REST, ZNF101P2, UTP20, KDM5A, UBR1, B3GAT1, RP11-1415C14.4, INSL6, TRMT2B,
ADAM21, CDK12, PRICKLE2, SLC12A2, MDM2, RPL18P10, TTC39B, RP11-15H20.8, BEND3, TMF1, YPEL4, SPDYE1, HUS1, ZFP90, THADA, PKD1L3, RPL23AP18, FRRS1, ANKRD20A3P, SLC22A4, DIP2C-AS1, IKZF2, MIER3, HEATR4, FUT4,
NUP133, DNM1P47, CDYL2, CEP350, CTB-75G16.1, HERC1, SCLT1, TRHDE, NOL10, FGGY, GAN, ZNF17, HNRNPA1P68, STXBP4, GIGYF2, HLA-DPB2, ZNF568, SCNN1G, KRT18P57, CPLANE1, RP11-27I1.4, TOR1AIP2, CTD-2083E4.5, HMGB1P35, APLF
